PABPC1
Homo sapiens, Enrichr library huMAP

Set type: proteins that physically interact with the named protein or belong to its complex
Resource: http://proteincomplexes.org/

Genes (30):
RPS9, RPL27A, RPSA, EBNA1BP2, RPL6, RPS15A, SSB, RPL39, HNRNPC, RPL3, RPL30, RPL14, SRPK1, IGF2BP3, RPL10A, RPLP0, RPL27, RPL21, RPS3, YBX1, RPS8, RPL11, RPLP2, RPS4X, RPS3A,
RPL7, RPS14, RPL15, HSP90AB1, RPL13
